# Uterine Neoplasms

Organism: Homo sapiens
Source: DisGeNET, all sources
Class: Neoplastic Process

Score 0.3 or more (9):
HMGA1, CDKN1B, CSF3, HOXB9, INHBA, KRAS, SMAD3, BAP1, PROM1

Score 0.1 to 0.3 (9):
- BMPR1A (bone morphogenetic protein receptor type 1A)
- FLI1 (Fli-1 proto-oncogene, ETS transcription factor)
- NAB2 (NGFI-A binding protein 2)
- PRKAR1A (protein kinase cAMP-dependent type I regulatory subunit alpha)
- PTEN (phosphatase and tensin homolog)
- RPS20 (ribosomal protein S20)
- STAT6 (signal transducer and activator of transcription 6)
- STK11 (serine/threonine kinase 11)
- SEMA4A (semaphorin 4A)

Score below 0.1, mostly text-mined (14):
- EGFR (epidermal growth factor receptor)
- AKT1 (AKT serine/threonine kinase 1)
- XIAP (X-linked inhibitor of apoptosis)
- COL1A1 (collagen type I alpha 1 chain)
- ERBB2 (erb-b2 receptor tyrosine kinase 2)
- ESR1 (estrogen receptor 1)
- GRPR (gastrin releasing peptide receptor)
- KCNH2 (potassium voltage-gated channel subfamily H member 2)
- MME (membrane metalloendopeptidase)
- PDGFB (platelet derived growth factor subunit B)
- SMARCB1 (SWI/SNF related BAF chromatin remodeling complex subunit B1)
- AURKA (aurora kinase A)
- IFITM1 (interferon induced transmembrane protein 1)
- CTCFL (CCCTC-binding factor like)

UMLS: C0042138
